microRNA set: B-1 B cell homeostasis (GO:0001922)
Species: Rattus norvegicus
Database: miEAA, GO Annotations indirect mature

microRNAs (2):
rno-miR-206-3p, rno-miR-433-3p
